microRNA set: CGGUGAU
Species: Rattus norvegicus
Database: miEAA, miRBase Seed family mature

microRNAs (1):
rno-miR-598-5p
